abnormal Meibomian gland morphology
Mus musculus, Mouse Genome Informatics, Mammalian Phenotype annotations of single-gene genotypes

any structural anomaly of the sebaceous glands embedded in the tarsal plate of each eyelid

Identifier: MP:0005252
Parent terms: is a abnormal eyelid morphology; is a abnormal skin sebaceous gland morphology
Child terms with annotated genes: absent Meibomian glands (9); abnormal Meibomian gland acinus morphology (4); abnormal Meibomian gland development (1); enlarged Meibomian gland (2); small Meibomian gland (7); Meibomian gland cyst (1); Meibomian gland degeneration (1)

Genes whose perturbation gives this phenotype (5):
- Hr (Hr, lysine demethylase and nuclear receptor corepressor): Hr<rh>/Hr<rh> PMID:2458328
- Awat1 (acyl-CoA wax alcohol acyltransferase 1): Awat1<em1Akih>/Awat1<em1Akih> PMID:34113821
- Awat2 (acyl-CoA wax alcohol acyltransferase 2): Awat2<tm1.2Golc>/Awat2<tm1.2Golc> PMID:32851726; Awat2<tm1.2Golc>/Y PMID:32851726; Awat2<em1Akih>/Awat2<em1Akih> PMID:34113821
- Far2 (fatty acyl CoA reductase 2): Far2<em1Akih>/Far2<em1Akih> PMID:35238077
- Sod1 (superoxide dismutase 1, soluble): Sod1<tm1Leb>/Sod1<tm1Leb> PMID:25036096

Further genes annotated to more specific terms (17):
- Adam17 (a disintegrin and metallopeptidase domain 17)
- Ash1l (ASH1 like histone lysine methyltransferase)
- Bmal1 (basic helix-loop-helix ARNT like 1)
- Cidea (cell death-inducing DNA fragmentation factor, alpha subunit-like effector A)
- Ctnnb1 (catenin beta 1)
- Eda (ectodysplasin-A)
- Edar (ectodysplasin-A receptor)
- Edaradd (EDAR associated via death domain)
- Fign (fidgetin)
- Hsd3b6 (hydroxy-delta-5-steroid dehydrogenase, 3 beta- and steroid delta-isomerase 6)
- Ppp1r13l (protein phosphatase 1, regulatory subunit 13 like)
- Scd1 (stearoyl-Coenzyme A desaturase 1)
- Soat1 (sterol O-acyltransferase 1)
- Stol
- Tgfa (transforming growth factor alpha)
- Traf6 (TNF receptor-associated factor 6)
- Twist2 (twist basic helix-loop-helix transcription factor 2)
